# ribosome binding (GO:0043022)

Organism: Caenorhabditis elegans
Source: WormEnrichr library GO Molecular Function AutoRIF Predicted zscore
Set type: genes predicted for the term from their co-expression with genes already linked to it

Genes (200):
aap-1, acs-13, algn-9, ani-1, apc-17, apr-1, apx-1, athp-1, attf-3, B0432.8, B0511.12, bath-12, bath-19, bath-34, bath-40, bath-7, bltp-2, C01F1.6, C06A5.8, C09D4.4, C16A11.3, C16C8.12, C27D9.1, C27F2.7, C32D5.10,
C37A5.7, C50B6.3, C50E3.5, C50F2.2, cbd-1, cdc-48.1, ced-3, cey-2, cgh-1, chl-1, clk-2, cnk-1, cpg-1, csk-1, cye-1, D1044.6, dagl-2, dgk-4, dgtr-1, dna-2, dog-1, duo-1, dyf-17, egg-2, egg-3,
ent-5, F13B12.6, F19B10.5, F26F2.7, F26G1.1, F31F6.1, F31F6.2, F31F6.3, F33E11.3, F41H10.3, F45F2.10, F52C6.3, F54D10.4, F54D11.3, fbxa-198, fbxa-217, gei-17, gex-3, gla-3, gld-4, gln-5, glp-1, gls-1, gyg-2, H04D03.2,
him-1, hmp-2, hrde-1, hsf-2, icp-1, ima-2, inpp-4B, ints-2, K05C4.4, K09D9.12, K09E3.7, K10C3.4, K11H3.4, K12D12.5, kca-1, kin-4, lat-1, let-711, lin-36, lotr-1, M01F1.8, M04F3.5, M106.2, mel-28, memi-1,
memi-2, memi-3, mex-1, mex-5, mip-2, mlst-8, mre-11, mrp-4, msh-6, mtm-10, mut-7, nefr-1, nfi-1, nfx-1, nhl-2, nos-1, npp-14, npp-6, npp-7, npp-9, num-1, oma-2, orc-1, par-3, pgap-1,
pis-1, pqn-20, pqn-59, ptc-1, puf-11, puf-3, puf-5, puf-8, pup-2, R06C7.2, R10H10.7, R119.1, rad-54.L, rev-3, rme-2, rmh-1, rnp-8, rrf-3, rsa-2, rskn-1, scc-1, scc-3, sel-5, set-14, slmp-1,
smc-4, smc-6, smgl-2, sqv-5, sumv-1, sup-17, sur-2, T19B4.5, T21B10.3, taf-6.2, tbc-20, tbck-1, trmt-6, tsct-2, ttc-17, ubxn-3, unc-40, vab-1, vbh-1, W04A8.6, W06A11.4, W06B4.1, wago-1, wdr-5.3, wee-1.3,
wnk-1, xpo-1, Y102A5C.5, Y119C1A.1, Y14H12B.1, Y37H2A.18, Y39C12A.2, Y41D4B.4, Y43E12A.3, Y45G5AM.9, Y48G1BL.5, Y50D4C.6, Y50D7A.8, Y53C12A.11, Y53F4B.9, Y57A10A.4, Y59A8B.21, Y65A5A.2, Y73B3A.1, zim-3, ZK809.5, znf-236, ztf-1, ztf-20, zyg-9
